GO term: dGTP metabolic process
Species: Rattus norvegicus
Database: Gene Ontology annotations
Description: The chemical reactions and pathways involving dGTP, guanosine triphosphate.
Identifier: GO:0046070
Synonyms: dGTP metabolism
Parent terms: is a purine deoxyribonucleotide metabolic process; is a deoxyribonucleoside triphosphate metabolic process; is a purine deoxyribonucleoside triphosphate metabolic process
Child terms with annotated genes: dGTP catabolic process (2)
Aspect: biological process
Evidence codes: ISO sequence orthology

Genes annotated directly (1):
- Dguok (deoxyguanosine kinase): acts upstream of or within, ISO

Further genes annotated to more specific terms (2):
Nudt15 Samhd1
